Transcription factor: ZNF606 (zinc finger protein 606)
Species: Homo sapiens
Database: ChEA3 tissue library, other lower GI
Content: genes co-expressed with the factor in samples of this tissue

Co-expressed genes (300):
DPY19L1P1, U2SURP, RFX3, ZUP1, OTUD6B, EFCAB7, ZNF721, GTPBP10, CARF, ORC2, ZMYM1, PIBF1, CEP85L, ZNF93, SUV39H2, CTDSPL2, KLHL28, NAE1, PHF6, REST, PTBP2, CCDC66, THOC2, ZNF624, SMC6,
E2F5, ZNF441, ZNF84, RBM26, ZNF614, ICE2, ZNF43, CEP290, DBT, KRABD5, MRE11, BAG4, ZFYVE16, SCAF11, CEP83, PAPOLG, ZNF100, GPALPP1, CNOT7, THOC1, N4BP2L2, ZNF680, HECTD2, ZNF253, TRIM13,
RP11-255H23.2, USP37, CHML, FEZ2, TUBE1, G2E3, NSD3, NUP54, TAS2R20, BCLAF1, PCNX4, ZNF107, MTX3, RBAK, ZNF260, SP4, ZNF737, ZFP14, RP11-153M7.3, ZNF33B, DHX36, TIGD7, SMC5, ZNF354C, CPAP,
FAM76B, ZNF326, ZNF780B, ZNF285, ZNF879, ERI2, ZNF197, TIA1, ZKSCAN1, ZNF654, KRR1, RCHY1, TRNT1, TSSK4, UFL1, SPAST, CASD1, AC026348.1, TAS2R14, ZNF781, PPWD1, SPATA6, TRIM23, FBXO22, ETAA1,
AEBP2, MPHOSPH9, TRIM33, RBBP4, FGFR1OP2, ZBTB14, CLHC1, ZNF141, ZNF92, SLX4IP, PAN3, CLK4, ZNF300, NEDD1, ZNF287, GLMN, ZNF254, ZNF117, PPIP5K2, NKTR, ATRX, SFPQ, TOGARAM1, CPSF6, RUFY2,
SRSF10, AC008914.1, ZFP30, EIF4E, RP3-382I10.7, ZNF257, OXR1, RNF138, RNFT1, ZDHHC17, CBR4, ZNF493, TCERG1, ZNF627, PTAR1, TRIQK, CCNT1, SLC25A36, DNTTIP2, DZIP3, ZNF491, ALG10B, AC007000.10, HAT1, ZNF136,
CHORDC1, RDX, DNAJB14, ARID4B, GPLD1, ZNF24, CCNT2, PTPN4, CHIC1, SMARCAD1, HACE1, ZBTB41, IFT80, GEN1, ZNF443, HLTF, EPB42, ZNF709, FANCM, SMAD5, ZNF180, ZNF33A, HFM1, SLC39A10, ZNF732,
ZNF214, ZNF181, APPL1, OMA1, AACSP1, GPBP1, TMTC3, ZNF85, PDE6C, SENP6, ZBTB26, SPRY3, CEP57L1, MBLAC2, EXOC1, ZNF730, SOCS4, KRIT1, FIGNL1, KPNA3, PMS1, SLC25A40, CUL5, RBM45, ZNF37BP,
PHC3, ZNF660, RP11-526D8.11, PUS7L, UBA6, USP1, WDR35, GNPDA2, TAS2R19, ZNF17, PIAS2, TTC14, ZFP1, XPO1, STAM2, MTBP, RPE, MIB1, CAPN7, TRAPPC6B, TMEM170B, SIKE1, HAUS6, BNIP3P26, ZGRF1,
RP11-474D14.2, ICA1L, PSIP1, USP33, PHIP, ZNF148, RAB2B, ACVR2B, ZNF678, JMY, RBBP9, MTF2, SNAPC3, PRPF40A, SKIC3, INTS2, GTF2H2C_2, BTBD8, ZNF420, CRYZP1, CDH12P2, NOXRED1, APLF, ANKDD1B, MANEA,
DPY19L4, ZNF852, PIK3C2A, TRDMT1, ZNF594, POT1, MOB4, RASA2, RC3H1, MYSM1, ZNF736, ZNF248, DCP2, DGKH, FNBP1L, RAB33B, TMEM106B, NAA15, DDX6, MBTD1, CTD-2561J22.2, RIOK2, TMEM184C, ARL6, ZNF595,
SYNCRIP, OSBPL8, ASB4, LZTFL1, ODR4, ZNF682, ELMOD2, SOHLH2, SREK1, CERT1, B3GALNT1, KBTBD7, MATR3, ZBTB33, AFG1L, MSL2, CTAGE7P, TTC41P, WDR5B, PDIK1L, EED, CTD-2623N2.3, GXYLT1, ZDHHC21, EPM2AIP1
